Structure: ABplpap
Species: Caenorhabditis elegans
Database: WormBase anatomy annotations
Description: embryonic cell
Identifier: WBbt:0006152
Parent terms: is a embryonic cell

Genes expressed here (6):
- egl-18 (Putative transcription factor egl-18): WBPaper00004833
- elt-6 (Transcription factor elt-6): WBPaper00004833
- hcp-3 (Histone H3-like centromeric protein hcp-3): uncertain, WBPaper00005281
- nhr-2 (Nuclear hormone receptor family member nhr-2): WBPaper00040986 | uncertain, WBPaper00002779
- pes-1 (Forkhead box protein pes-1): WBPaper00040986; WBPaper00001926
- ten-1 (EGF-like domain-containing protein;Teneurin-1;Tox-GHH domain-containing protein): WBPaper00025239

Genes expressed here: WBPaper00040986 (15):
aptf-4 B0310.2 die-1 F38C2.7 his-72 hlh-26 hmg-11 hnd-1 lsy-27 pha-4 ref-1 sdz-28 sdz-38 sea-1 tbx-11
